# spermatogenic failure 27

Organism: Rattus norvegicus
Source: Alliance of Genome Resources disease annotations
Evidence codes: IEA electronic annotation

A spermatogenic failure characterized by multiple morphologic abnormalities of the sperm flagella, loss of the central pair of microtubules, loss of the inner dynein arms, and peripheral doublet disorganization of the flagella that has material basis in homozygous or compound heterozygous mutation in AK7 on chromosome 14q32.2.

Associated genes (1):
- Ak7 (adenylate kinase 7): implicated via orthology, IEA based on AK7 (Hsa)

Identifier: DOID:0111928
Synonyms: AK7-RELATED CONDITION; SPGF27
Parent terms: is a autosomal recessive disease; is a spermatogenic failure
